# abolished new meiotic spindle pole body insertion into nuclear envelope during meiosis II

Organism: Schizosaccharomyces pombe
Source: PomBase single-locus phenotype annotations

A cellular process phenotype in which insertion of the newly formed spindle pole body into the nuclear envelope does not occur during the second meiotic nuclear division.

Genes whose perturbation gives this phenotype (1):
- bqt1 (bouquet formation protein Bqt1): bqt1delta (deletion, microscopy) PMID:27889481

Identifier: FYPO:0007487
Synonyms: abolished new meiotic SPB insertion into nuclear envelope during meiosis II; abolished new meiotic spindle pole body insertion into nuclear envelope during second meiotic nuclear division; abolished new spindle pole body insertion into nuclear envelope during meiosis II
Parent terms: is a abnormal meiosis II
